Organism: Caenorhabditis elegans
Source: WormEnrichr library Coexpression Predicted GO Biological Process 2018
Set type: genes predicted for the term from their co-expression with genes already linked to it

Genes (69):
orc-5, set-1, bub-3, npp-19, rae-1, lin-35, sut-6, rsp-6, hsr-9, efl-1, mdf-2, mcm-4, wdr-5.1, ung-1, rnr-2, hcp-6, mrg-1, T19H12.2, pri-1, ndc-80, zen-4, mcm-10, npp-18, rnh-2, pola-1,
fzy-1, sas-6, brc-1, swsn-2.2, scc-1, spt-16, isw-1, mcm-7, rad-51, dsh-2, lin-65, rpa-2, mei-1, icp-1, cyk-4, bud-31, lin-54, kle-2, lin-37, rfc-3, ari-1.2, ergo-1, rnr-1, ctf-4, lin-53,
capg-2, rba-1, hcf-1, cyb-1, dscc-1, crn-1, pcn-1, mis-12, ran-1, hel-1, act-2, cdk-1, nasp-2, cdl-1, plk-1, tba-1, pig-1, ani-1, skp-1

Gene set: kinetochore organization (GO:0051383)
